Organism: Homo sapiens
Source: Harmonizome dataset COSMIC Cell Line Gene CNV Profiles
Set type: cell line
Association: gene-cell line associations by copy number variation of gene across cell lines
Measurement: copy number variation by microarray

Low copy number (24):
- DNAL1 (dynein axonemal light chain 1)
- ACOT2 (acyl-CoA thioesterase 2)
- ACOT4 (acyl-CoA thioesterase 4)
- ACOT6 (acyl-CoA thioesterase 6)
- MSANTD3-TMEFF1 (MSANTD3-TMEFF1 readthrough)
- MSANTD3 (Myb/SANT DNA binding domain containing 3)
- ACOT1 (acyl-CoA thioesterase 1)
- DEFA10P (defensin alpha 10, pseudogene)
- IFNA21 (interferon alpha 21)
- IFNA4 (interferon alpha 4)
- IFNA16 (interferon alpha 16)
- IFNA17 (interferon alpha 17)
- IFNA7 (interferon alpha 7)
- IFNA10 (interferon alpha 10)
- IFNA14 (interferon alpha 14)
- IFNA22P (interferon alpha 22, pseudogene)
- IFNA5 (interferon alpha 5)
- KLHL9 (kelch like family member 9)
- IFNA6 (interferon alpha 6)
- IFNA13 (interferon alpha 13)
- IFNA2 (interferon alpha 2)
- IFNA8 (interferon alpha 8)
- IFNA1 (interferon alpha 1)
- IFNE (interferon epsilon)

Set: H2818
cell line derived from -666 (Catalogue of Somatic Mutations In Cancer)
